# PMC10969083__F4

Organism: Homo sapiens
Source: Harmonizome dataset PFOCR Pathway Figure Associations 2024
Set type: pathway
Association: protein-pathway associations extracted from figures in published literature
Measurement: association by literature curation

Regulated genes in the Adrenergic signaling in cardiomyocyte KEGG-constructed pathway (Pathway Figure Optical Character Recognition, )

Genes (56):
RAPGEF4, PPP2R2A, CACNB3, POPDC2, PPP2R5B, PRKACA, PPP2R2D, ATP2B1, RAPGEF3, PPP2R3C, MYH6, PLCB2, BCL2, CAMK2B, CACNB4, POPDC1, PIK3R6, PPP2R3A, AKT3, PPP2CB, CACNA2D2, ATP2A3, PIK3R5, TPM4, ADRB2,
RPS6KA5, CALM3, AGT, RYR2, GNAQ, PPP2CA, CALM2, PLCB4, GNAS, ATF4, PPP2R5C, PPP2R5A, ATP2B2, TNNT2, AKT2, CALML3, CACNA2D3, PPP2R2B, PRKACB, CACNB2, SLC8A3, CAMK2A, PLN, MYH7, TNNI3,
PPP2R5D, SLC8A2, ATP2A2, SCN4B, MYL2, MYB

Study: PMC10969083
Link: https://pfocr.wikipathways.org/figures/PMC10969083__F4.html
